spindle orientation defective early emb WBPhenotype:0000760
Caenorhabditis elegans, WormEnrichr library RNAi Phenotypes WormBase 2018

Set type: genes associated with a phenotype

Genes (27):
cdc-42, csn-1, csn-2, csn-3, csn-4, csn-5, csn-6, csnk-1, dcn-1, drsh-1, goa-1, gsk-3, hmp-2, mbk-2, mel-26, mig-14, mom-2, par-5, ppfr-1, skr-2, tat-5, tba-1, tba-2, tgs-1, wrm-1,
ZK858.5, zyg-9
